# Yellow Fever

Organism: Homo sapiens
Source: Enrichr library DisGeNET
Set type: genes associated with a disease
Resource: https://www.disgenet.org

Genes (25):
PDIK1L, IFNA13, MAP2K7, IFNA1, GLS, TLR5, FADD, TRIM56, ERVW-1, GYPC, IFNG, EPHB2, CCL5, MAP2K1, RAF1, PTPN11, IL1RN, STAT2, RAB8A, F10, CCR5, FCGR3A, MAPK1, IVNS1ABP, FCGR3B
